microRNA set: Calu
Species: Rattus norvegicus
Database: miEAA, miRTarBase mature

microRNAs (2):
- rno-miR-322-5p
- rno-miR-378a-5p
